Organism: Rattus norvegicus
Source: Rat Genome Database disease ontology annotations
Evidence codes: ISO sequence orthology

Genes annotated directly (13):
- Coa3 (cytochrome C oxidase assembly factor 3): ISO from ClinVar PMID:25604084
- Coa8 (cytochrome c oxidase assembly factor 8): ISO from ClinVar PMID:25175347
- Cox10 (cytochrome c oxidase assembly factor heme A:farnesyltransferase COX10): ISO from ClinVar PMID:22592081
- Cox18 (cytochrome c oxidase assembly factor COX18): ISO from ClinVar PMID:25741868
- Cox20 (cytochrome c oxidase assembly factor COX20): ISO from ClinVar PMID:25741868
- Cox6b1 (cytochrome c oxidase subunit 6B1): ISO from ClinVar PMID:25741868
- Cox8a (cytochrome c oxidase subunit 8A): ISO from ClinVar PMID:25741868
- Fastkd2 (FAST kinase domains 2): ISO from ClinVar PMID:25741868
- mt-Co2 (cytochrome c oxidase II, mitochondrial): ISO from ClinVar PMID:30315213
- mt-Co3 (cytochrome c oxidase III, mitochondrial): ISO from ClinVar PMID:11063732
- Sco1 (synthesis of cytochrome C oxidase 1): ISO from ClinVar PMID:25741868
- Surf1 (SURF1, cytochrome c oxidase assembly factor): ISO from OMIM; ISO from ClinVar PMID:10443880
- Taco1 (translational activator of cytochrome c oxidase I): ISO from ClinVar PMID:25741868

Disease: mitochondrial complex IV deficiency nuclear type 1
A COX deficiency, benign infantile mitochondrial myopathy that has material basis in homozygous or compound heterozygous mutation in the SURF1 gene on chromosome 9q34.2.
Identifier: DOID:0070491
Synonyms: MC4DN1
Parent terms: is a autosomal recessive disease; is a COX deficiency, benign infantile mitochondrial myopathy
